Organism: Homo sapiens
Source: Harmonizome dataset GO Biological Process Annotations 2015 (part 2 of 3)
Set type: biological process

Genes, continued:
IFNAR1, PTPA, ZNF34, MEF2A, DNAJB5, ADAM33, EGLN1, METTL3, CHD6, TGIF2LX, BRIP1, TAF1C, APOB, ZBTB43, HTR2B, ANAPC13, MYEF2, ADAM9, SF3B2, MCM4, ZCCHC12, ZNF527, GTF2B, MLXIP, TAF5L,
SLU7, ZNF37A, ZBTB41, LCORL, CR2, MVB12B, ZNF285, ASCL1, ZNF202, ASXL1, COL9A1, PHF3, DCPS, RBM28, TGM5, SNF8, MYPOP, DZIP3, KIF16B, CDC42BPG, SUPT7L, F11, TMF1, BRD1, SEC24C,
ALG3, MLKL, ADCK2, USP17L17, HSCB, TOX3, VPS36, MYNN, UFM1, EPHA2, EIF2B4, PHF19, ZNF92, KANSL2, MAP4K4, USP51, CAPNS1, H2AB1, ACER2, FBXO3, NFIL3, ZBTB9, MAN1C1, PIK3CG, HLTF,
SOX11, MUS81, MBTPS1, ZNF554, TTLL12, DNAJB9, ZNF749, ISG20, FANCG, PRPF40B, SART1, HTR1B, MRPL34, GCG, DHH, ERBB2, WARS1, POLR3A, THRSP, TIPIN, ZNF280B, COL26A1, GLI3, E2F7, HMBS,
FOXRED2, ABL2, SEM1, EGR3, CFHR5, ZNF3, ZNF555, COL6A1, PIGB, ADAM32, ADM, ORC5, PGM5, CDC20, LSM11, MEIS2, CPB2, MCFD2, PROX2, MRPL42, CNOT2, YBEY, SMG9, PRMT9, GSX1,
KDM7A, HSPE1-MOB4, ASB13, TAF1L, ACVR2B, THRAP3, RFX1, B3GALT6, ANKK1, HSPA1L, MRGBP, RBBP6, ECRG4, ADAMTS6, MYLK3, RBP3, ITIH6, KDM4C, NUP214, ZNF619, ZNF8, CPSF4, ZDHHC22, TRIM58, ZFP92,
FKBP1B, FBXO5, PPEF2, TMPRSS9, TDRD6, TBX22, MARK2, ABL1, OGA, ZFYVE9, GTF3C1, METTL2A, SRSF5, CCNE2, TPSAB1, VEGFB, TCEAL3, C3, COL14A1, TENT4A, LIPE, RNF123, DNAAF10, TADA3, ZNF703,
HOXD3, YWHAB, TEAD4, TRIM2, IL12B, HLX, ZNF410, DUSP21, PHETA1, ATOH7, MDC1, RAB27A, PTPN2, TRIM63, CDK5R1, GEMIN5, STYXL1, POLR3K, ARIH1, CYLD, ASB2, PEX19, VWF, TRIM17, NR0B1,
PLD6, TRIM37, PER1, ATF2, RBM27, ELOF1, CSDC2, ITCH, CTBS, PPP2CB, RNASE11, SLC2A4, WRN, STOML2, ZNF396, UBE2A, METAP2, TTLL6, LIG3, RNF34, MAN2A1, ZNF485, SNX1, NDST2, MMP10,
MUC1, BRD8, FGFR3, CTSH, WEE1, SOX2, ERF, ACVRL1, NPAS3, EIF2AK3, TCEANC, FAM111A, TPST2, IDS, ZNF174, FAN1, BAZ2A, ITIH3, ZXDA, BTK, ZNF827, CTCFL, DPEP3, TBX18, EEF1D,
FOXJ3, CANX, HERPUD1, EXOSC4, DDR1, SAP130, MAPK10, ENO1, DERL1, STRADB, OTUD4, HOXB5, RPS7, USP12, MATK, PIP, ASXL3, ZBTB22, RPS15, MTERF4, ZNF506, MRPL10, AARS1, PDP1, ZBTB4,
PSME4, PDIA6, NACA, TRIM38, TFAP4, YAP1, UGGT1, ESRRG, GZF1, VPS37B, PIGY, SOCS4, CHST4, ST14, SIN3B, NLRC4, C1S, CTRB2, NRBP1, EEF1E1, TTLL9, SCML4, MED27, APH1A, NEK8,
MRPL2, RECQL, EXOC8, SETDB1, RBFA, DUS2, POLR3B, TBX4, GTF2A1, MMP17, PRKACA, TLE5, GRSF1, ZNF80, PDZRN3, BAG6, GEMIN6, PLD2, PCSK2, UBB, ZNF383, C1QC, RAB3D, SOX15, TTLL4,
CHMP1A, RDM1, UFD1, TEAD3, KDM3B, CRY2, PRM2, ZNF436, MPDU1, PRKAG2, SCRN2, MARK3, NCAPH2, DDB2, FKRP, F2R, CUL4A, UBE2B, USP49, ZNF136, POFUT1, PPP2CA, VPS28, SEC11C, PRSS58,
KDELR3, ULK3, IRX3, TRIM23, RIOX2, COL5A1, CAMK1D, CPZ, CDC45, SUFU, RFX6, BRSK2, SMNDC1, GCNT3, CDYL, F2, MRPL27, SOX18, ZNF157, PRMT3, ZKSCAN7, RMI2, HNRNPA1L2, ATRX, CUL2,
USP26, KAT6B, PTPRN2, ASB7, ZSCAN23, ZNF646, EXOSC8, ZNF182, ARID5A, RNF115, ESRRB, DPP6, HOXB9, ZNF652, BATF, EGR4, CXCL8, DPP7, PHF11, ETV7, PYGL, PTCD2, CDKN1A, ZFP82, HSD17B10,
STUB1, XRCC4, NAA16, ENPP2, ZNF879, ZNF565, GAK, CCDC59, OGFOD1, DCP1B, FUS, NGDN, RAMAC, RPS27A, GP9, C9, TYRO3, SLC30A6, ASB6, HOXD10, YY1AP1, H2BC1, TRIB3, BPNT2, BPTF,
ZNF398, DHX32, ULK1, CPNE3, RPL29, RPS29, RBPMS, PIM1, LSM7, GTF2H1, ASF1B, TFPT, RFX4, TOMM6, CAPN7, MECOM, TSLIG1, STRA13, ATF6B, SCML1, RPL3L, ALG5, TXLNG, NAGPA, HSF2BP,
PMM2, IGFALS, COL6A2, DUSP11, LATS1, DHX16, CITED4, TP53BP1, RRH, UBE2J2, MYLK, SNRNP70, CEMIP, RAD54B, ADAM22, DBF4, LOX, YLPM1, BRD7, LHX5, ARSH, ECE2, C2CD3, GYG2, PLAGL2,
KAT7, EED, GTF2E1, DNAJA1, ZNF684, ARRB1, CARF, DUSP19, CEBPA, PRDM9, LIMD1, USP25, TEX11, ZNF614, HOXA3, TRMT2B, MCMDC2, KNG1, ADAM12, FARS2, COL1A2, PARP10, ZNF774, ASB14, FOLH1,
GTF2IRD2B, FBXO2, MYLK4, STAMBPL1, ADAM23, HOXD13, DMTF1, CHD5, BGN, MRPL44, TTLL11, KLF15, MMP23B, SYF2, SMAD3, TRIM4, PRSS45P, ADAMTS5, AGA, ASZ1, HS3ST3A1, KLF5, S100A9, RAD23B, CORIN,
PAX4, NEUROG1, RNASE4, CPA5, NEDD8, NAT14, PRKX, CCT2, KAT2A, DMRTC2, SQSTM1, UTY, PPIG, H2AX, COL11A1, COPS5, FHIT, COL18A1, ZIC2, ZBTB38, CAMK2B, CDCA7, TRERF1, FANCA, ASXL2,
RICTOR, MCM8, DDI1, GRK4, SENP2, ESCO2, PDIA4, KALRN, RECQL4, NOA1, THAP11, MARK1, CTSW, RNF43, ADAMTS19, SUMO4, ZBTB25, TBC1D10A, FANCD2, CARS1, FOXI1, CDC25C, MRPL58, ZFP91, RPP21,
ZNF280D, UFSP2, ZNF688, DDX1, ZNF878, CNDP2, USP17L4, AJUBA, USP9X, RAD52, KDM2B, ZFP2, RPL35A, DVL1, FOXD4, DISP1, ATOH1, APOBEC3H, ZNF582, ZFP42, AGO1, RPL36AL, THSD4, SNW1, LIMK2,
ASH1L, GP1BA, TCEA1, UTF1, PM20D1, MGAT2, ADGB, KMT5A, RAMP2, PABPC1, EHHADH, DDX39B, RBL2, MPND, C1RL, NEU1, HAND1, CELA1, DHCR24, GATA6, ALG9, COPRS, FBXW11, PPRC1, SOX17,
PSMB11, COPS4, ETV3, OTUD7B, MIER3, MAST2, IGFBP6, ACKR3, ATMIN, COL8A1, RARG, COL11A2, SENP6, UXT, CPSF7, EBF3, CCT4, ZNF226, PFDN6, FASLG, RPL13, GRK7, ZBTB7B, GTF2IRD1, TAOK3,
ARG1, COL10A1, CREBRF, BUB3, ZNF714, NOTCH2, POC1B-GALNT4, RPL7, DIABLO, MRPL30, TGM3, BCCIP, POLR1B, PTPRG, TRIM41, PRIMPOL, ETV1, GAR1, SRMS, TNPO1, TESC, EDEM3, ZMIZ1, TLE4, CECR2,
ZNF268, ST6GAL2, DNER, MRM3, CELF4, SPHAR, ZDHHC9, BEX3, MEIOB, AIPL1, UBE2S, APTX, FKBP8, TCF7, ZNF841, MED1, CPB1, SCAF8, CANT1, DPH5, ZNF341, RNF5, SERPINH1, CFP, NFS1,
FOXD4L6, WBP4, ZNF787, ACY1, DMRT2, ZSCAN29, AICDA, FBXO10, DLD, MLF1, TMEM59, SMC2, MNDA, CHST15, ZNF358, ZNF141, ASB15, ZNF160, RPL12, COL12A1, P4HA2, ZNF362, PTTG1, CAPN1, EIF1AX,
KAT8, LUM, WDR82, RNF152, CITED1, LGMN, CDK12, MYC, HNRNPH2, SLC50A1, SIX3, UFSP1, EIF4A2, RMND1, SFRP1, CSPG5, TCEAL2, MARCHF4, PNCK, BRD9, ZFP69B, DDOST, CCNH, FRK, TRIM24,
RNF103, GTF2E2, PRKAB2, SUDS3, CDC37, DCLRE1B, KDM6A, SETD7, ZNF432, PRSS8, MUC6, CEBPE, RPS6KA5, FKBP11, MANEA, ZNF569, TXNDC8, MBTPS2, MED25, ZNF276, NFYB, ZNF630, RNF217, SEC23A, CASP8,
PERM1, BRPF3, TERF1, MRPS15, RNF212, KANK2, PSMD3, RPLP0, ITIH2, MUC15, MAP2K4, EXOSC2, KMT2E, HES1, HSF1, FEM1C, TBX19, BMP4, ITIH5, HECTD1, ZNF235, IGF2BP2, LHX8, TCF4, MMP14,
COMMD6, PHF5A, RBM17, RNF38, SSR4, ZSCAN30, MAST4, PNPT1, REPIN1, NRDC, HR, FBXO7, RPUSD3, TGM6, MRE11, DCAF8, SDF2, SIAH1, CIART, CTNNB1, RIOK2, USP17L20, KRABD2, MAP2K7, ZNF550,
PRSS53, TBX21, CRADD, LYPLA1, HNRNPDL, PHKG2, CHST1, MAP3K10, NEK11, ZNF85, FSHB, NR4A3, DDX46, DLC1, RBM22, SAP30, COL4A2, PTPRM, HS2ST1, ELL3, PPM1E, CTTNBP2NL, AFF3, IGFBP4, PAPOLB,
APOL3, SIRT4, ZBTB10, ZBTB32, MLEC, DAPP1, BNIP3L, WWP1, IRF4, MDP1, ERCC6, SPACA3, APOBEC1, TRMT1, POU2AF1, MLLT1, ISG20L2, NLRP1, USP44, IARS1, DMPK, ZNF567, ICE2, IGFBP3, TATDN2,
OVOL1, TBPL2, DDX3X, SENP1, ZNF319, ZNF217, PHAX, ERAP1, LEP, PPARG, ZNF449, BMP2, UBR5, PYGM, PPIF, ZNF627, RNPC3, DUSP14, PRKAG1, ASB1, CD55, PDCD2, PRKACG, POMGNT2, ING2,
ZNF786, ARF4, P3H1, SOX6, SLC26A2, STK35, PIWIL4, ZDHHC20, HERC1, CD40LG, ZDHHC12, GFI1B, STK24, ASB9, PSMB3, ZNF561, STK3, MIB2, ZNF564, ZNF425, KDM2A, MAPK7, SPRTN, CPSF6, MMP26,
FAS, FOXD4L1, ZBTB48, ID4, TRIB2, TTLL3, CDK11B, MRPL32, DPEP2, H3-4, ROCK2, BARHL2, TOP3A, ZNF526, HEXIM1, ART5, ADAM7, ZNRF2, CPO, THOC1, FANCE, CDKL1, HEMK2, PPP1R13L, ZNF404,
CDK14, BMP1, CDK5RAP3, JARID2, JAK3, SARNP, LEO1, RELB, TK2, CSTA, NR2E1, SUMO1, MGAT5, MAP3K19, MSRB1, UBASH3B, JADE1, HECTD2, FBL, NCOA1, ALPK1, HDAC7, UNC45A, PDIK1L, RPS6,
PGLYRP4, KIF22, FKBP5, FOXE3, LMO7, PIK3CD, BAZ2B, PHLPP2, NSA2, RYK, PAPOLG, ABCA1, FAAP24, PIDD1, METAP1D, HIPK1, RAD51D, SKIC8, ZNF143, ADAMDEC1, ASH2L, ZNF230, SSBP1, DRD2, GLI2,
PRSS16, IHH, ZNF76, ZNF808, PIK3C3, SNIP1, RTCA, SCYL3, REC114, CLN5, RPS18, ZNF846, LRPAP1, MTMR8, ZNF596, TMX4, CETN2, NFE2L2, PGLYRP2, BUB1B, ABRA, TRA2A, ZNF469, DNM1, NTHL1,
BLM, ZDHHC7, CCT8L2, ICE1, GANAB, MYBBP1A, ATAD2, LONP1, ELK1, MED13L, DSP, HINT1, NEXN, CSTF2T, EOMES, MTRR, CASP4, DNAJC4, ASL, GFM1, CAMK4, ENPEP, EXOC1, CREB3L1, CHTOP,
FUT8, RBM4, CREBBP, NUP37, RB1, TESK1, SNRPB2, DPRX, DCAF12, TREX2, ADAMTSL5, TATDN3, SRP72, UBE2L6, U2AF2, DTX3, GCK, UBE2QL1, GTF3C3, ETFBKMT, USP47, GAL3ST1, CRIPTO, JAG1, TOMM7,
VKORC1L1, CBFA2T3, TUT4, ATF3, UVSSA, EEPD1, CBX4, GFER, SAMTOR, GRIA1, ZNF606, AANAT, RABGGTB, CSGALNACT2, NABP2, PSENEN, COMMD10, GSK3B, PCYOX1L, TPGS1, EPHB6, PBX1, KLK7, RPL27, ERO1A,
KLF8, SLC25A6, SENP8, ZNF416, FOXJ2, RING1, ZNF462, PURA, ZNF334, DPY19L4, LPL, GALNT3, RPF1, LRRK2, BACE1, ZNF391, LIG4, FEV, RBM20, PHETA2, GXYLT2, PIK3R4, DPP10, MTMR14, PAPPA,
CHD7, LTBP4, MED14, BHLHE23, LIPT1, UBE2O, ZFP28, DNASE1L1, DNTTIP2, PTPN6, MTF1, FTO, NFATC1, SRSF3, TFDP2, LITAF, FOXH1, XYLT2, DPH6, DUX4L4, ZNF35, STK4, KLHL22, ZNF429, RNF220,
ALKBH2, WFS1, ATP1B4, C1R, NKX6-3, MST1, NUAK1, RPS6KA6, HIPK3, B3GNT7, ZNF81, RPLP2, RBMX, PUS1, DCX, CCNE1, CHTF18, NIFK, IRAK4, QTRT1, DCD, SIRT2, ZEB2, YEATS2, RRM2B,
MED7, LHPP, ZNF395, TSFM, HMX2, FGA, ACACA, RPS17, DOT1L, HOMEZ, CISH, MAP3K2, MMP11, INTS2, EWSR1, HOXD12, FLI1, DNAJB1, PPP5C, BCL2L10, NR2C2, RIOK3, ENPP1, ZBTB49, NANP,
EDRF1, GLRX, F12, HAND2, NPC1L1, LRP2, MRPL19, CARD8, USP54, ENDOU, FBXO40, AGO2, ARID1B, KLHL3, DNAJC10, SCG5, PRSS57, TBCC, USE1, AKTIP, IL12RB1, CACUL1, SARS1, RBM26, FEZF1,
SPG7, GIGYF2, BRCA2, LSM8, DIS3L, HELQ, RPL13A, NCBP2, PAK4, TTLL7, KIT, GIN1, ENC1, SLC35H1, MC1R, NOL8, TXN2, RNF135, ERMP1, SRFBP1, KLHL25, RAE1, PBX2, PTPRK, RPL14,
KLHL12, PRSS56, TNFRSF10B, RRP7A, TNFSF13, SNAPC5, SNRPD1, ZNF366, SUV39H1, ZBTB14, ONECUT2, PIGX, SMG6, BBS12, POU4F2, MOB1B, HS3ST4, MRPL22, SRSF2, MACC1, BID, MAFG, TIMELESS, CEP164, CCAR1,
ACTR8, ZNF551, ZNF496, PRIM2, RAB6A, RFC1, ZNF492, IDE, NME1, LOC81691, ZNF541, SIN3A, MRPL13, MGME1, CRTC2, CHD8, ZNF665, PPA1, WDR5, GHR, ZNF274, MRRF, OBSCN, ZNF225, GZMB,
DMRT3, ZC3H12D, KLHL36, SENP7, STYK1, ZDHHC18, PRKG1, VPS25, HDAC3, ETV5, EXTL1, PURB, TRADD, ELP4, ZNF324B, TBR1, CCAR2, WNK3, LYL1, E2F5, ASCL3, CREB5, UBE4A, PREP, PAK2,
PLK2, IFNL4, EME2, CHORDC1, IGFBP5, HEXIM2, MED26, RBL1, FOXP2, EEF1A2, MAMLD1, ZNF615, RNF130, TBCK, POLM, CREB3, LMO3, RIMKLA, REN, LIMK1, AGGF1, NOC2L, FOXA3, PKN2, MAPKAPK3,
PITX1, CTU2, BCL2, FRG1, ZFX, NUP155, AURKB, SEC31A, HDAC4, SACS, BABAM1, CAPN13, ZNF333, HMGA2, MAPK8IP1, SEC14L2, PARP2, PTMS, NEU3, GUF1, B3GLCT, PCGF3, MAP2K5, E2F1, NEK3,
RAD18, HOPX, NR6A1, ZNF337, MAZ, TRIML1, RPL11, NPLOC4, PAXIP1, PTPRS, CPN1, ITGB3, LIF, TREX1, PRKAG3, LAGE3, GALNT12, ADAM18, FEM1B, FKBP4, GTF3C4, ZKSCAN5, RBM11, CBX6, UBR4,
RNF125, STK32B, LARP7, RNF169, HPSE, SNRPD2, WWP2, RNF208, ST8SIA6, ATF5, CASP3, NOVA1, CTC1, TOR3A, OLIG2, CCL2, OSM, ZSCAN31, MLH3, ACTR5, SPTBN1, MORC3, ZNF563, MED4, DHPS,
AURKC, EPRS1, PARP16, CNOT6L, OVGP1, RPS23, SRSF4, SASH1, NUMBL, JOSD1, TICRR, MEN1, C1GALT1, LUC7L3, ADAM11, WDR48, MRPL36, ERLIN2, UBL5, RIPK2, KCTD10, S100A8, HOXB8, PDX1, DCLK3,
UHRF2, FZR1, CWC27, PSMA6, EXOC6, HEXA, VGLL3, PPP1CC, NEUROG2, DNAJC3, TTLL5, CNOT11, PRDM6, MRPS31, KDR, NEIL3, MRPL40, USP9Y, POLR3D, WAC, RNGTT, SP7, SREBF1, RANBP2, EMC3,
EYA2, FUT6, SNAI2, DIS3L2, FAM120B, TRMT5, ZNF697, TMPRSS15, KIN, MCMBP, CPD, ELOA3DP, MAGEC2, CHST9, ZNF17, C1QBP, CTSG, MASP1, MRPS14, UBE2T, IKZF1, MRPL48, SOCS1, MRPS26, PIGF,
ZFHX4, IRAK3, DPY19L2, RBMS1, NLRP3, B3GNT6, OSR1, RC3H2, SDC4, MKRN2, NSUN2, CTSE, MLX, MAST3, SATB1, EIF3E, THAP9, ZNF773, PRKAB1, MSH5, RPL3, ITGB3BP, WNK1, PRMT7, ZNF227,
RIDA, DNAJA2, KLHL2, TMEM18, PPP1R9B, ZNF521, ENTPD5, ADCK5, GZMK, CHPF2, GLI1, EFCAB6, USP27X, EXOSC7, CALCRL, PRSS33, C4BPA, CHST7, PRKN, SCML2, DPP9, POLR2A, ZNF234, SULF1, MAML2,
OSGEPL1, CUBN, HPSE2, PSMC3, ESRRA, RPUSD2, ZNF771, CASP8AP2, ZDHHC1, USP48, USP17L21, SCRN1, MYLIP, PSMB6, KERA, EPHA7, KLK6, PRKD2, ZNF780A, TAF4B, HOXC5, ZSCAN5B, ZFP14, HIC2, CYFIP2,
COL9A3, GMFB, TAF13, MRPL11, GGCX, ZNF813, LIN28A, ANP32A, BRCC3, SCAND1, RPS9, AZGP1, SNAPC4, VARS2, TEAD1, EDEM2, SLC35D2, SP2, RPL27A, LRRC41, TBXT, ZNF33A, ADARB1, CHRM1, TBX15,
AGBL4, MEOX1, ASPRV1, THRA, RFX2, MED10, CAPN11, VAMP2, ST3GAL6, ENDOD1, ZNF414, MBD4, EXOSC10, VCPIP1, GCM2, HEYL, BNC2, ARHGAP35, TXNL1, LHX6, AHCYL1, MSL2, APOH, TSPAN33, YBX3,
WSB1, GPC1, PRSS37, PTPN1, GSPT1, APLF, NEK1, MARF1, MSGN1, ZNF891, ZNF169, TBCB, MPG, RC3H1, WTIP, CPSF1, RTCB, NPTN, SENP3, GRHL3, ZNF572, NUP35, SNRK, PITX2, CDK10,
HELT, IGFBP1, HMMR, MTMR1, POLD3, DHX29, PCBP2, CALR, CDC26, MORF4L2, MACROD2, SF3A1, PCSK6, LYG2, POLR2B, CPXM2, NUP42, ERCC3, RNF180, TGFBR1, PPARA, NELFCD, NKX2-3, FBXL4, DUX1,
CERT1, PAN2, HEY1, FUT2, RECQL5, EGFLAM, TBX5, TAF1, CTNND2, NPEPL1, ZNF584, KIF5B, DNAJB11, UBE2D4, RAB40A, ZNF641, PHKA2, PTPMT1, HERC3, GMEB1, UBE3A, RPS19, KLHL21, TRAF5, ZNF799,
EIF3G, POU4F1, ZNF662, ZNF611, ZNF296, GALNT9, PPARD, CSDE1, RPF2, MKRN3, XRCC3, SMARCB1, MRPL50, ZFPM2, CWC22, ADAT2, METAP1, SERP1, AGO3, ZNF780B, ADRA2A, ELP6, RMI1, SP1, RHBDL1,
PAPPA2, LTB, SMYD1, FBXL14, DVL2, RRAGC, TRABD2A, ARSK, VAX2, LTN1, ZSCAN16, ZNF30, PSPC1, CHST2, TBCE, SH3RF1, TOMM70, FYB1, ZNF223, NHP2, MYLK2, PLRG1, DPM2, ZC3H12A, EXOSC9,
HSPA8, HES6, PRSS3, PIGG, MAK, PIAS3, ANAPC11, DEDD2, KLF12, LARP6, CIDEB, USP13, TARS1, ALG10, ZFP3, AMZ2, USF1, NR5A1, UBXN2A, TNXB, PDGFB, NCAPG2, NKX2-6, DICER1, COL7A1,
ZNF222, COL5A2, TERT, ASB16, KLK15, TRUB2, PRMT6, ICMT, METTL15, TMPRSS11F, ZNF823, ST18, FKBPL, ZNF121, TRIM3, PBRM1, MTMR2, ZNF674, HMGB3, COPS8, MEX3B, PRDM7, PSMA2, ANXA1, FGFR4,
LMTK1, CASP10, LBX1, ZNF700, ZNF257, ZNF732, ZNF26, KCNE1, SSH1, TRIM9, SRCAP, PRDM15, CEP43, CAPN5, MTERF1, DUT, EHMT2, UBE2K, SUMO2, L3MBTL3, MAFA, HMX1, MRPL39, RNF40, DNLZ,
DEPDC1, MRPL18, CDKN2B, EIF3C, POU2F1, MSL3, NFE2L3, EPHA4, RFFL, SMC5, ZNF793, CTNNBL1, SULF2, GGT6, MRPL35, CAPN8, PRDM10, UBE2N, RARB, CSNK1D, ZNF649, NCK1, CPXM1, ZNF479, TEAD2,
MYCBP2, CDC6, ZNF735, SP3, MAP2K6, ANAPC1, MED30, NCOA2, COPS6, RNF141, AGT, NCOA3, DPPA2, FCN2, SDF2L1, CDK2AP1, HEXB, GALNT16, KLKB1, NMT1, FBXO4, ST8SIA1, DCAF6, HIPK4, WNK2,
AAK1, ERP27, RHBDF1, NXF1, BCR, PAPOLA, CAMK2G, NUDT21, POLR1D, PDCD11, LMBRD1, USP17L12, LIAT1, SMARCA1, XRN1, RPRD1A, NSMCE2, USP5, MUC21, INTS11, GCNT4, USP3, MRPS33, NAT8B, LIAS,
PFDN5, NRIP1, EHMT1, DYRK3, FOXD4L5, B2M, IFI16, PDIA3, FOXP4, NR1I2, SMAD4, MYB, FOXO1, ZNF221, PTK2, LCOR, SLC25A33, TREM1, PARP4, HOXC8, TRAP1, AGRN, LSM3, IL4, TRAF7,
GALNT1, USP46, UFL1, NPAS4, AKAP13, MIDEAS, CDKN2D, SSR1, DDX20, CELF2, CTSZ, GP5, ZNF44, MT3, RAD51, PICK1, ARHGAP22, TPSG1, CDC25A, FBXL3, ZBTB46, BUD23, ZNF417, DNAJB2, ADAMTS4,
A4GNT, RHBDF2, NHLH2, MAP4K3, E2F6, EXOSC6, RPL31, RPA3, COL17A1, GATB, EXOC2, MTA2, CCNO, GFPT1, KLHL31, PRLR, RPA1, TRDMT1, SMARCC1, MAP3K20, MSRB2, PIWIL1, PIK3R1, AIP, ZNF124,
TUBA1B, XPC, MAF1, AGL, ESRP2, ZNF439, ZDHHC8, APOL5, TSSK2, H1-7, ITIH1, STAT5B, PPIAL4A, KMT2D, ALB, TPP1, RXRB, PKN1, ACTB, UBE3B, ZNF189, GYS2, HIVEP1, SIX4, DNAJC24,
EYA3, OS9, HHEX, EFL1, CPA4, SIRT3, CSRNP3, RPS10, MYDGF, USP7, SMARCA4, MTX1, YOD1, MIER2, SIAH3, APOLD1, ZNF680, HSP90B1, KLK5, POLG2, PPP2R2A, HOXB1, ATG4B, NR2F2, SLIRP,
ST6GALNAC1, PCMTD2, EDC4, MRPL54, ERCC4, PCNP, KLF6, FBH1, ZNF592, GARS1, ALG14, HPX, NELFA, ZNF729, PPP1CB, PSMD14, NKX2-2, PTPN23, CHSY1, FIP1L1, STK39, FOS, DOLK, UBE4B, NARS2,
SRI, ADCK1, ZFC3H1, CUL3, DDX5, SCMH1, ZBTB5, MTMR6, TRAF3, HENMT1, ZNF350, ADAD1, TARBP1, NUP54, NELFB, ZNF84, CHAF1A, PAM16, POLR2F, CAMK2D, NOTCH1, ASCC1, MYF5, GABPB2, JKAMP,
MCM5, SPATA24, CDC16, ETV2, ZC3H8, UBR7, DHX30, VARS1, ELF1, PAX5, PHF2, DDX24, ATP23, ILK, TP63, PTPRZ1, AGBL1, FOXL1, XRCC6, FAM76B, DAB2IP, SNRPF, MSH3, CNOT3, ZDHHC3,
COL6A6, RRBP1, ZNF71, TRMT61A, AMZ1, RPP40, VPS37C, CSPG4, POU5F1, NSMCE4A, CFH, GRHL2, SLC30A7, CDC42BPA, ASCC3, ADNP2, COMMD8, URI1, FUT4, ZNF253, KRR1, CAPN15, SLC35B3, APH1B, ATXN2,
PRKCG, KMT5C, ATXN7L3, NR1D1, OTUD5, PORCN, KDM5A, C6, NKRF, COL6A3, PTAR1, CHMP4C, RNF146, HECTD3, PRDM14, ZNF281, TRPM6, TSPAN17, ESPL1, NOS1, DCAF4, APEH, QRSL1, TTLL10, NEK10,
RBM10, ZFP64, RBM3, MXD3, FEM1A, TRIM21, EIF5B, ATXN1L, ZFPM1, TEFM, ZNF93, EXOSC3, RNF138, SOX12, CFB, MCTS1, IRF9, ZNF420, EIF2A, SEC11A, NECAB3, VSX1, TP53INP2, EVPL, NKX6-1,
PSMA7, IFI27, ZNF69, LHB, ZNF419, ZNF354B, GPRASP1, PCK1, ZNRF1, ERG, AP5Z1, HABP2, MUC16, DDX41, SOX21, GFM2, ARID5B, CELF3, GTF2F1, BCHE, PDF, ATE1, GPER1, KDM4A, FANCI,
RBM39, HDAC9, COL1A1, MTREX, KEL, TLR4, POLR2G, MAFB, HNRNPA2B1, TRNT1, MCIDAS, PBK, CTU1, KHDRBS1, B4GALT3, RBM25, COL4A5, ZNF101, DERL3, EIF3H, MMP7, TADA2A, RPS24, PIGC, ARNT2,
ZNF175, NKAP, POLR1F, ST6GALNAC3, CDKAL1, TRIO, TUBB6, JADE2, LIN52, SIK2, FUT7, TTC3, ZNF224, MCM2, TSHB, INSM1, HOXD11, MED24, CDK3, RP9, PRKCE, CPM, PROS1, CHCHD3, WDR12,
LPIN2, ZNF451, PARP15, BRD2, L3MBTL4, PER3, ZER1, RAB40B, TDRD9, TINAGL1, TK1, SYVN1, ZNF556, RPS13, MCM3, PTGER3, MINK1, CEBPB, LDLRAP1, SMARCA5, SF3B1, SGF29, YAF2, DNAJB6, ORC3

Gene set: macromolecule metabolic process
The chemical reactions and pathways involving macromolecules, any molecule of high relative molecular mass, the structure of which essentially comprises the multiple repetition of units derived, actually or conceptually, from molecules of low relative molecular mass. (Gene Ontology, GO_0043170)
Link: http://amigo.geneontology.org/amigo/term/GO:0043170
